microRNA set: C22orf15
Species: Homo sapiens
Database: miEAA, NPInter precursor

microRNAs (2):
- hsa-mir-181c
- hsa-mir-181d
